Sinusitis
Homo sapiens, Harmonizome dataset DisGeNET Gene-Disease Associations

A paranasal sinus disease involving inflammation of the paranasal sinuses resulting from bacterial, fungal, viral infection, allergic or autoimmune issues. Symptoms can include fever, weakness, fatigue, cough and congestion. There may also be mucus drainage in the back of the throat, called postnasal drip. (Human Disease Ontology, DOID_0050127)

Link: https://www.disgenet.org/browser/0/1/0/C0037199
Set type: disease
Association: gene-disease associations curated from genetic association studies
Measurement: genetic association by data aggregation from genome-wide association and other genetic association studies

Genes (94):
CYBC1, PSMB9, CLEC4D, PTPN22, ASCC1, AZGP1, IL22, EPX, DNMT3B, CD40, CCL5, TNF, MET, CCL7, PSMB4, CYBB, WIPF1, RAG2, HLA-DPB1, CFTR, DNAAF3, CCL11, NCF1, PNP, WNK1,
CSF2, CD79B, RUNX2, VEGFA, CLU, CTLA4, CXCR4, PPP1R9B, BLM, MUC5AC, IKBKB, IL13, PTGDS, NFKB1, PIP, CCDC40, BTK, IL33, MGP, PDPN, SLC5A5, TCF3, HIF1A, CXCL8, ADA,
CFI, IGLL1, NME8, RFXANK, ACR, POSTN, NCF2, RFX5, IL5, RELA, IL2RG, DICER1, HLA-DPA1, IL1A, NBN, IL6, ST8SIA4, IRF8, GORASP1, CIITA, DNAI1, BLNK, CYBA, ARHGEF7, MUC5B,
LRRC8A, CD79A, IL17A, RFXAP, FMR1, PIK3R1, ATM, AP5B1, SMOX, LTC4S, SLC9A6, DNAAF1, RSPH4A, PRTN3, NCF4, IL1B, SERPINE1, SYT1, WAS
